Organism: Homo sapiens
Source: GenCC gene-disease validity submissions

Genes (1):
- MME (membrane metalloendopeptidase): supportive (autosomal dominant, Orphanet) PMID:27588448

Disease: MME-related autosomal dominant Charcot Marie Tooth disease type 2
Identifier: MONDO:0044657
